# SFT2D1

Organism: Homo sapiens
Source: miEAA, NPInter mature

microRNAs (45):
hsa-miR-122-3p, hsa-miR-138-2-3p, hsa-miR-141-3p, hsa-miR-145-3p, hsa-miR-146b-5p, hsa-miR-15b-5p, hsa-miR-16-1-3p, hsa-miR-185-3p, hsa-miR-186-3p, hsa-miR-199a-5p, hsa-miR-199b-5p, hsa-miR-200a-5p, hsa-miR-204-3p, hsa-miR-208a-3p, hsa-miR-211-3p, hsa-miR-2110, hsa-miR-217-5p, hsa-miR-223-3p, hsa-miR-31-5p, hsa-miR-3115, hsa-miR-3121-3p, hsa-miR-3129-5p, hsa-miR-3139, hsa-miR-320b, hsa-miR-320c,
hsa-miR-320d, hsa-miR-324-3p, hsa-miR-335-3p, hsa-miR-337-3p, hsa-miR-340-5p, hsa-miR-3529-5p, hsa-miR-412-3p, hsa-miR-424-5p, hsa-miR-425-5p, hsa-miR-4254, hsa-miR-4271, hsa-miR-4306, hsa-miR-4429, hsa-miR-4644, hsa-miR-491-3p, hsa-miR-5195-3p, hsa-miR-553, hsa-miR-556-3p, hsa-miR-665, hsa-miR-7153-5p
